Gene set: MP_ABNORMAL_PRIMORDIAL_OVARIAN_FOLLICLE_MORPHOLOGY
Species: Mus musculus
Database: MSigDB 2026.2.Mm, Mammalian Phenotype Ontology
Description: any structural anomaly in the ovarian follicle that is indiscernible to the naked eye and develops into to primary, secondary, and finally mature vesicular follicles
Exact source: MP:0009361

Members (52):
- Adrm1 (adhesion regulating molecule 1 26S proteasome ubiquitin receptor)
- Ahr (aryl-hydrocarbon receptor)
- Amh (anti-Mullerian hormone)
- Ankrd31 (ankyrin repeat domain 31)
- Atr (ataxia telangiectasia and Rad3 related)
- Bcl2 (B cell leukemia/lymphoma 2)
- Bcl2l1 (BCL2-like 1)
- Bmi1 (Bmi1 proto-oncogene, polycomb ring finger)
- Bnc1 (basonuclin zinc finger protein 1)
- Casp2 (caspase 2)
- Cdk2 (cyclin dependent kinase 2)
- Cpeb3 (cytoplasmic polyadenylation element binding protein 3)
- Crybb2 (crystallin, beta B2)
- Eef2k (eukaryotic elongation factor-2 kinase)
- Elavl2 (ELAV like RNA binding protein 2)
- Esr1 (estrogen receptor 1 (alpha))
- Ezhip (EZH inhibitory protein)
- Fancf (Fanconi anemia, complementation group F)
- Figla (folliculogenesis specific basic helix-loop-helix)
- Foxl2 (forkhead box L2)
- Fst (follistatin)
- Gclm (glutamate-cysteine ligase, modifier subunit)
- Gmnc (geminin coiled-coil domain containing)
- Hsf2bp (heat shock transcription factor 2 binding protein)
- Kit (Kit proto-oncogene receptor tyrosine kinase)
- Lhx8 (LIM homeobox protein 8)
- Lin28a (lin-28 homolog A)
- Mcm9 (minichromosome maintenance 9 homologous recombination repair factor)
- Mei4 (meiotic double-stranded break formation protein 4)
- Nemp1 (nuclear envelope integral membrane protein 1)
- Nfe2l2 (nuclear factor, erythroid derived 2, like 2)
- Patl2 (protein associated with topoisomerase II homolog 2 (yeast))
- Prop1 (paired like homeodomain factor 1)
- Rad21l (RAD21-like (S. pombe))
- Rec114 (REC114 meiotic recombination protein)
- Redic1 (regulator of DNA class I crossover intermediates 1)
- Rnf111 (ring finger protein 111)
- Rspo1 (R-spondin 1)
- Safb (scaffold attachment factor B)
- Scaper (S phase cyclin A-associated protein in the ER)
- Smad3 (SMAD family member 3)
- Smpd3 (sphingomyelin phosphodiesterase 3, neutral)
- Spo11 (SPO11 initiator of meiotic double stranded breaks)
- Sycp2l (synaptonemal complex protein 2-like)
- Taf4b (TATA-box binding protein associated factor 4b)
- Tbpl2 (TATA box binding protein like 2)
- Tex12 (testis expressed 12)
- Tm9sf5 (transmembrane 9 superfamily member 5)
- Tmco1 (transmembrane and coiled-coil domains 1)
- Top6bl (TOP6B like initiator of meiotic double strand breaks)
- Trp73 (transformation related protein 73)
- Zc3hc1 (zinc finger, C3HC type 1)
